B lymphocyte, heart
Homo sapiens, Human Reference Atlas ASCT+B tables

Located in: cardiac muscle tissue of interatrial septum; left ventricle myocardium; cardiac muscle tissue of interventricular septum; right ventricle myocardium
Organ: heart

Gene markers (2):
MS4A1, CD19
